Baralle-Macken syndrome
Homo sapiens, GenCC gene-disease validity submissions

Identifier: MONDO:0031002

Genes (1):
- COPB1 (coat protein complex I subunit beta 1): limited (unknown, Labcorp Genetics (formerly Invitae)) PMID:33632302; limited (autosomal recessive, G2P) PMID:33632302; supportive (autosomal recessive, Orphanet) PMID:33632302
